Organism: Homo sapiens
Source: MSigDB 2026.2.Hs, GO cellular component

Members (5):
- OSBPL9 (oxysterol binding protein like 9)
- OSBPL5 (oxysterol binding protein like 5)
- OSBPL8 (oxysterol binding protein like 8)
- OSBPL10 (oxysterol binding protein like 10)
- OSBPL11 (oxysterol binding protein like 11)

Gene set: GOCC_INTERMEMBRANE_LIPID_TRANSPORTER_COMPLEX
intermembrane lipid transporter complex
Exact source: GO:7770015
